GO term: peptidyl-arginine methylation
Species: Candidozyma auris
Database: Gene Ontology annotations
Description: The addition of a methyl group to an arginine residue in a protein.
Identifier: GO:0018216
Parent terms: is a protein methylation; is a peptidyl-arginine modification
Aspect: biological process
Evidence codes: IEA electronic annotation

Genes annotated directly (1):
- B9J08_003116: acts upstream of or within, IEA
